Inh L1-3 SST FAM20A, allen brain
Homo sapiens, Human Reference Atlas ASCT+B tables

Located in: Primary motor cortex
Organ: allen brain
References: Bakken, Trygve E et al. 2021. “Comparative Cellular Analysis of Motor Cortex in Human, Marmoset and Mouse.” Nature 598 (7879): 111–19. https://doi.org/10.1038/s41586-021-03465-8.; https://doi.org/10.1038/s41586-021-03465-8

Gene markers (2):
- PCSK5 (proprotein convertase subtilisin/kexin type 5)
- TAC1 (tachykinin precursor 1)
